# Schwartz-Jampel syndrome 1

Organism: Mus musculus
Source: Alliance of Genome Resources disease annotations
Evidence codes: IEA electronic annotation; TAS traceable author statement

A syndrome characterized by neuromyotonia and chondrodysplasia that has material basis in hypomorphic mutations in the HSPG2 gene on chromosome 1p36.

Associated genes (1):
- Hspg2 (perlecan (heparan sulfate proteoglycan 2)): implicated, TAS (Hspg2<tm1.1Rdgr>) PMID:17213231; TAS (Hspg2<tm1Rdgr>) PMID:17213231; TAS (Hspg2<tm1Soni>) PMID:22449950; 3 more | implicated via orthology, IEA based on HSPG2 (Hsa)

Identifier: DOID:0090005
Synonyms: Aberfeld syndrome; Burton skeletal dysplasia; Burton syndrome; Catel-Hempel syndrome; Catel-Hempel type dysostosis enchondralis metaepiphysaria; Kniest-like dysplasia with pursed lips and ectopia lentis
Parent terms: is a autosomal recessive disease; is a syndrome; is a osteochondrodysplasia; is a Ectopia Lentis; is a Microstomia
